Organism: Macaca mulatta
Source: Gene Ontology annotations
Aspect: biological process
Evidence codes: IBA biological aspect of ancestor; IEA electronic annotation; ISS sequence or structural similarity

Genes annotated directly (6):
- CRB2 (crumbs cell polarity complex component 2): involved in, IEA; ISS (occurs in primitive streak)
- DAB2 (DAB adaptor protein 2): involved in, IBA; IEA
- GLIPR2 (GLI pathogenesis related 2): involved in, IBA; IEA
- TGFB1 (transforming growth factor beta 1): involved in, IEA; ISS
- TGFB2 (transforming growth factor beta 2): involved in, ISS; IEA
- TGFB3 (transforming growth factor beta 3): involved in, IEA; ISS

Genes annotated directly: involved in, IEA (33):
AXIN2, BAMBI, BCL9L, BMP2, BMP4, BMP7, COL1A1, CTNNB1, EZH2, FERMT2, FOXC1, GCNT2, IL1B, IL6, KDM1A, LEF1, LOXL2, LRG1, MDK, MTOR, NOTCH1, PDPN, RGCC, SDCBP, SMAD2,
SMAD3, SNAI1, TBX20, TCF7L2, TGFB1I1, TGFBR1, TGFBR2, WWTR1

Further genes annotated to more specific terms (3):
ACVR1, EMP2, ENG

GO term: positive regulation of epithelial to mesenchymal transition
Any process that increases the rate, frequency, or extent of epithelial to mesenchymal transition. Epithelial to mesenchymal transition is where an epithelial cell loses apical/basolateral polarity, severs intercellular adhesive junctions, degrades basement membrane components and becomes a migratory mesenchymal cell.
Identifier: GO:0010718
Parent terms: is a regulation of epithelial to mesenchymal transition; is a positive regulation of cell differentiation; is a positive regulation of multicellular organismal process
Regulates: positively regulates epithelial to mesenchymal transition
Child terms with annotated genes: positive regulation of cardiac epithelial to mesenchymal transition (6)
